Organism: Homo sapiens
Source: Harmonizome dataset CCLE Cell Line Gene Expression Profiles
Set type: cell line
Association: gene-cell line associations by differential expression of gene across cell lines
Measurement: gene expression by microarray

High expression (294):
CLDN6, ZNHIT3, MRM1, DDX52, AATF, DUSP14, DHRS11, FHIP1A, TADA2A, MYO19, ENOPH1, TMEM95, CBARP, SCD5, ACACA, SFTA2, SYNRG, TRIM8, SGPP2, H2BW2, FAM199X, C17orf78, ACTR3, PIGW, RNF133,
ACTL7A, G0S2, REG1CP, GINS4, TEKTL1, HHLA2, GARIN3, EREG, IL21, BRPF3, CD2AP, KLHL36, GREP1, UBE2A, FOXK2, CFAP126, C1orf116, EPHX3, LOC152225, IFNW1, INGX, CPTP, TRPV5, ELF4, NCEH1,
ADCY10, LONRF3, WDR87, C11orf42, RPUSD1, LOC100505570, LOC100507065, DYNLL2, FRMD8P1, RRP36, FSCB, CTSC, KRT33B, JCAD, TNFRSF21, SPEF1, MYF5, RAB5C, TSHB, PSME3, LOC100505870, TSR3, HDGF, FLJ23867, RTL8A,
PRR32, FAM194C, GTPBP4, TLCD1, NFKBIE, CHTF8, SLC4A1, TRAV21, LARP4B, ATXN8OS, MARK2, RAD9A, SLC25A10, MAPK8, HMGA1, ST6GALNAC5, ADGRE3, TRAV24, PPARD, TMEM25, FAM171A2, PERM1, ANXA2P3, NPBWR2, IRAK1,
MEA1, TMEM51, CLPS, SOAT1, GMPPB, AQP4-AS1, NAA50, SMYD1, KRT72, RCC1, CLTRN, POLDIP2, MAPK13, HMOX2, CAPN12, SPATA32, ADAM8, KDF1, APEX2, REDIC1, LOC100505609, MAP7D1, KRT71, FLNB-AS1, CCDC116,
IL37, ERAL1, SF1, ZNF598, EMD, TRAF4, LOC100129935, RFT1, MRPL49, MAGT1, EFHD2, TM4SF18, SMCO1, HNRNPAB, C10orf53, GGNBP2, LOC285423, CATSPERD, TRMT61A, FKBP6, MNMIP1, CBLIF, CCDC86, ROR1, CDV3,
DGCR11, IFRD2, RHO, CFLAR-AS1, GRM5, PPP2R3A, NUP54, WFDC13, STPG3, FSCN2, C11ORF48, EVI5L, CLTB, SGMS2, GPR21, MAP3K13, B4GALT7, ADGRF5, SLC49A3, FGF11, PPP1R11, RAB42, EHHADH, CFAP96, ZPLD1,
IDS, FOXJ1, TMEM51-AS1, KCTD5, TEX13B, TIMMDC1, CCDC47, SYCN, CSNK1G2-AS1, MRPL14, ZMIZ2, USB1, TSSK2, ECHDC3, SAMD10, PEG10, ZNF205, PBDC1, ARHGAP27P1, RPS6KA4, TRNP1, ASB12, ST14, WDR93, PSORS1C2,
VGLL1, NR3C2, ZBBX, NHEG1, OR10H3, GET4, STAM, CETN2, PFKP, LINC00113, TCAIM, CRCT1, MERTK, IGF2BP2, SRPX2, CCDC54, TSGA10IP, GIT1, OTUB1, NABP1, MAPKAPK3, SH3RF1, PLK3, FER1L6-AS1, SLC11A1,
MOK, SNORA61, IL33R, DNAJB8-AS1, FRMD7, HTR6, VARS2, CSNK1A1P1, PDZD11, PRKAR2A, GLRX3, SLC25A39, PEX26, FLJ45513, ARL6IP1, NLE1, CRX, LOC286114, MORN5, MRPL58, LIMK1, SPATA16, TEX101, SOCS3, TMEM185A,
ABCG8, PACS1, KIN, STK32C, NCR2, CCDC27, EOLA2, LYVE1, SMURF1, ZFAND3, KISS1, TSPAN6, DBN1, TRAJ28, JPT1, NOP16, RUVBL1, CTSZ, RPP38, HPS3, REN, ZNF804B, SFTPB, UNC45B, UBE2K,
CHMP6, LOC283914, BRDT, DEFB132, LSG1, METAP1, TOMM6, NAF1, FBH1, C20orf202, CLCN2, PRICKLE3, NHERF2, PLAAT3, LOC100506558, ZDHHC9, NT5DC2, RAB7A, INSL5

Low expression (199):
MYCBP2 DIS3 ZNF189 HMGB1 ZNF770 PDSS2 WRN LINS1 TTI2 ZBTB34 EEIG2 IREB2 C11orf58 TMEM268 ASH2L DDB2 LOC100130219 ERC1 CCT8 SLC31A1 ACSL1 ELP3 ZNF767P MEF2A KLHL42
LINC00294 CHPT1 STAT5B ARID1B SECISBP2L RNF114 MRPL39 SLTM NCOA1 COG6 PREP USP16 DDHD2 HBS1L BDP1 RPS11 ZBTB21 DNAJC24 DMXL1 ZSCAN29 CAMKMT ATP5PF RPL13A PTAR1 XPO4
HNRNPA3 SARAF PRMT7 TSTD2 PIBF1 SLC4A1AP ITIH3 PDCL ANKRD45 LTN1 HADH NUDT4 TDRD3 SNAPC3 PDK3 ZCWPW2 HDDC2 INMT CRIPAK ZBED5 PHPT1 MON2 USP8 TGFBR1 MED11
LYSMD4 DIRAS3 DDHD1 HERC1 SYNC CCSER1 ARID2 ELP1 DENND4A REV1 IFT122 GID4 PLPBP ALKAL2 KIAA0232 ZFYVE16 CBY2 GK2 INTS2 TRPM7 WDR41 KDM5A UBN2 TTLL11 LSM1
FBXW2 CHSY1 USPL1 ZBTB43 ANKRA2 BRD10 FBXO3 TCF24 VPS16 LEPROTL1 HPS4 TCF12 GUSBP11 EFL1 SEC16A LUC7L2 MGC27345 LILRP2 DYNC2I1 LOC100507599 MTMR10 ACOX3 CCDC25 RSL1D1 COL21A1
DIS3L2 FBXO38 SREK1IP1 CCNT1 LOC100505776 RNF20 YJU2B RAVER2 FTO NUBPL STMP1 BAG4 DPP8 TMEM65 ZKSCAN5 MIER3 CARS1 TAL1 HYKK VASH1 LOC644656 RAB36 RBM18 KIZ JAK2
USP47 GATC ST13 MEIS1 FKBP15 VPS13C MZT1 KBTBD4 AAGAB IGSF6 MAPRE2 HMBOX1 ANO3 RAB29 SETDB2 PRR14L CILK1 ZBTB6 EHMT1 EIF2S3 SEPTIN7P2 TPST2 AGGF1 HSPA13 NAPB
DCUN1D2 FBXL3 MCEMP1 RIC1 CUL1 RANBP6 ZNF564 ATG12 TSC1 CDAN1 PDCD7 PHF3 TCHP MAP2K5 XPA GTF3C3 GABPB1-IT1 POGZ APOO AHI1 ZKSCAN2 SETX SNRNP35 UXT

Gene list: SQ1
A immortal human cell line cell that has the characteristics: Human cell line derived from lung squamous cell carcinoma. Many granules are found in cytoplasma. HLA-A 11/24. TKG0301 (Deposited from Tohoku Univ.). (Cell Line Ontology, CLO_0050049)
